PRPF39 (Homo sapiens): relations recorded in curated interaction databases

PRPF39 interacts with ACTR1B (BioGRID) [PMID 29051543]; ATN1 (IntAct) [PMID 32814053]; BANP (BioGRID) [PMID 25416956]; BRCA1 (BioGRID) [PMID 26831064]; CAND1 (IntAct/BioGRID) [PMID 21145461]; CFTR (IntAct/BioGRID) [PMID 26618866]; CHAT (IntAct) [PMID 32814053]; COPB2 (BioGRID) [PMID 35831314]; COPS5 (IntAct/BioGRID) [PMID 21145461]; CUL2 (IntAct/BioGRID) [PMID 21145461]; CUL3 (IntAct/BioGRID) [PMID 21145461]; CUL5 (IntAct/BioGRID) [PMID 21145461]; DCAF15 (BioGRID) [PMID 31626998]; DHX30 (BioGRID) [PMID 34133714]; DMRTB1 (BioGRID) [PMID 34133714]; EXOSC8 (BioGRID) [PMID 35831314]; FBXW11 (BioGRID) [PMID 25515538]; FBXW7 (BioGRID) [PMID 36159747]; FGFR3 (IntAct) [PMID 32814053]; FOXS1 (IntAct/BioGRID) [PMID 25609649]; GABARAPL1 (IntAct) [PMID 20562859]; GLDC (BioGRID) [PMID 34244482]; GTSE1 (BioGRID) [PMID 34133714]; H2BC9 (IntAct/BioGRID) [PMID 30021884]; HDAC5 (BioGRID) [PMID 21081666].
PRPF39 interacts with HDLBP (BioGRID) [PMID 36244648]; IRAK1 (IntAct/BioGRID) [PMID 32707033]; ITFG1 (BioGRID) [PMID 25437307]; KCTD15 (IntAct/BioGRID) [PMID 28514442, 33961781]; KLK6 (IntAct) [PMID 32814053]; LARP4 (BioGRID) [PMID 34133714]; LIMA1 (BioGRID) [PMID 35831314]; MAP1LC3A (IntAct) [PMID 20562859]; MBNL1 (BioGRID) [PMID 34133714]; MYC (BioGRID) [PMID 35013218]; MYCN (BioGRID) [PMID 35013218]; NR2C2 (BioGRID) [PMID 30463901]; NR4A1 (BioGRID) [PMID 33087562]; P4HA1 (BioGRID) [PMID 35831314]; PRRC2B (BioGRID) [PMID 34133714]; QKI (BioGRID) [PMID 34133714]; RAF1 (IntAct/BioGRID) [PMID 36244648, 37045861]; RBM22 (BioGRID) [PMID 34133714]; RNU1-1 (BioGRID) [PMID 29051543]; SF1 (BioGRID) [PMID 34133714]; SF3A2 (BioGRID) [PMID 35831314]; SMAD4 (BioGRID) [PMID 31932471]; SMN1 (IntAct) [PMID 32814053]; SMN2 (IntAct) [PMID 32814053]; TOLLIP (IntAct/BioGRID) [PMID 32296183].
PRPF39 interacts with TRIM28 (BioGRID) [PMID 29955894]; TRIM67 (BioGRID) [PMID 36215168]; TRNAU1AP (IntAct/BioGRID) [PMID 26186194, 28514442, 33961781, 34133714]; TSEN2 (BioGRID) [PMID 22863883]; UBE2I (BioGRID) [PMID 34133714]; USE1 (IntAct) [PMID 19369418]; WDR44 (BioGRID) [PMID 22863883]; ZNF318 (IntAct/BioGRID) [PMID 28514442, 33961781].